Organism: Homo sapiens
Source: Enrichr library DSigDB
Set type: genes related to a drug: targets, kinase assay hits, perturbation signatures and literature links
Resource: http://tanlab.ucdenver.edu/DSigDB/DSigDBv1.0/

Genes (58):
- AGT (angiotensinogen)
- AKT1 (AKT serine/threonine kinase 1)
- ALPI (alkaline phosphatase, intestinal)
- BAD (BCL2 associated agonist of cell death)
- BAX (BCL2 associated X, apoptosis regulator)
- BAZ2B (bromodomain adjacent to zinc finger domain 2B)
- BCL2 (BCL2 apoptosis regulator)
- BCL2L1 (BCL2 like 1)
- BIRC3 (baculoviral IAP repeat containing 3)
- BIRC5 (baculoviral IAP repeat containing 5)
- CASP3 (caspase 3)
- CBX1 (chromobox 1)
- CCL2 (C-C motif chemokine ligand 2)
- CCND1 (cyclin D1)
- CCND3 (cyclin D3)
- CFTR (CF transmembrane conductance regulator)
- CREBBP (CREB binding lysine acetyltransferase)
- CSF3 (colony stimulating factor 3)
- CYP1A2 (cytochrome P450 family 1 subfamily A member 2)
- CYP27B1 (cytochrome P450 family 27 subfamily B member 1)
- CYP3A4 (cytochrome P450 family 3 subfamily A member 4)
- EGFR (epidermal growth factor receptor)
- EHMT2 (euchromatic histone lysine methyltransferase 2)
- GLS (glutaminase)
- GMNN (geminin DNA replication inhibitor)
- HIF1A (hypoxia inducible factor 1 subunit alpha)
- HSD17B10 (hydroxysteroid 17-beta dehydrogenase 10)
- HSP90AA1 (heat shock protein 90 alpha family class A member 1)
- HSPA5 (heat shock protein family A (Hsp70) member 5)
- ICAM1 (intercellular adhesion molecule 1)
- IDE (insulin degrading enzyme)
- IFNA1 (interferon alpha 1)
- IFNB1 (interferon beta 1)
- IFNG (interferon gamma)
- IL6 (interleukin 6)
- IRF1 (interferon regulatory factor 1)
- JAK2 (Janus kinase 2)
- KCNH2 (potassium voltage-gated channel subfamily H member 2)
- KDM4E (lysine demethylase 4E)
- LEP (leptin)
- LY96 (lymphocyte antigen 96)
- MAPK1 (mitogen-activated protein kinase 1)
- MAPK3 (mitogen-activated protein kinase 3)
- MCL1 (MCL1 apoptosis regulator, BCL2 family member)
- MYC (MYC proto-oncogene, bHLH transcription factor)
- PLA2G7 (phospholipase A2 group VII)
- POLH (DNA polymerase eta)
- PTGS2 (prostaglandin-endoperoxide synthase 2)
- RECQL (RecQ like helicase)
- RELA (RELA proto-oncogene, NF-kB subunit)
- SRC (SRC proto-oncogene, non-receptor tyrosine kinase)
- STAT1 (signal transducer and activator of transcription 1)
- STAT3 (signal transducer and activator of transcription 3)
- STK33 (serine/threonine kinase 33)
- TDP1 (tyrosyl-DNA phosphodiesterase 1)
- TNF (tumor necrosis factor)
- TYMP (thymidine phosphorylase)
- VCAM1 (vascular cell adhesion molecule 1)

Gene set: Tyrphostin B42 CTD 00003234
